GOBP_XENOBIOTIC_TRANSPORT
Homo sapiens, MSigDB 2026.2.Hs, GO biological process

xenobiotic transport

Exact source: GO:0042908

Members (59):
ABCC3, SLC28A2, ABCB1, SLC29A1, MIR186, SLC2A1, SLC22A8, RALBP1, ATP7B, ABCG2, SLC47A1, MIR508, MIR133B, ABCA8, SLC19A1, ATRAID, SLC15A2, SLC22A2, PDZK1, ABCB11, ABCC10, ABCB5, MIR129-1, MIR185, ABCC1,
SLC22A1, ABCC11, SLC7A5, SLC22A6, SLC17A3, MIR9-1, GJA1, ABCC4, CLDN1, SLC29A2, SLC43A3, ATP8B1, NR1I2, MIR133A1, ABCG1, MIR873, MIR451A, SLC67A1, MIR34B, ABCC2, CDC50A, OSCP1, SLC37A3, MIR495, SYT1,
ABCC5, SLC47A2, SLC28A3, SLC22A3, MIR1-1, PIM1, MIR326, SLC31A1, ABCA3
